Organism: Homo sapiens
Source: miEAA, miRTarBase mature

microRNAs (2):
hsa-miR-149-5p, hsa-miR-335-5p

microRNA set: SIGIRR
